Gene list: HP_UNUSUAL_BRONCHIOLITIS
Species: Homo sapiens
Database: MSigDB 2026.2.Hs, Human Phenotype Ontology
Description: Unusual bronchiolitis. Increased susceptibility to bronchiolitis (inflammation of the bronchioles) as manifested by recurrent or severe epsiodes of bronchiolitis. [HPO_CONTRIBUTOR:DDD_tkuijpers]
Exact source: HP:0011950

Members (23):
- FBLN5 (fibulin 5)
- KMT2D (lysine methyltransferase 2D)
- RFC4 (replication factor C subunit 4)
- FLT3LG (fms related receptor tyrosine kinase 3 ligand)
- TAP1 (transporter 1, ATP binding cassette subfamily B member)
- FCHO1 (FCH and mu domain containing endocytic adaptor 1)
- SOX17 (SRY-box transcription factor 17)
- RAG1 (recombination activating 1)
- PLEC (plectin)
- ELN (elastin)
- IRF4 (interferon regulatory factor 4)
- SCNN1A (sodium channel epithelial 1 subunit alpha)
- GBA1 (glucosylceramidase beta 1)
- IL27RA (interleukin 27 receptor subunit alpha)
- PLCG2 (phospholipase C gamma 2)
- CILK1 (ciliogenesis associated kinase 1)
- ITPR3 (inositol 1,4,5-trisphosphate receptor type 3)
- ALDH18A1 (aldehyde dehydrogenase 18 family member A1)
- KDM6A (lysine demethylase 6A)
- SLC35C1 (solute carrier family 35 member C1)
- SDCCAG8 (SHH signaling and ciliogenesis regulator SDCCAG8)
- CD274 (CD274 molecule)
- EGFR (epidermal growth factor receptor)
